Organism: Homo sapiens
Source: Enrichr library Orphanet Augmented 2021
Set type: genes associated with a disease
Resource: http://www.orphadata.org/

Genes (103):
ARHGEF1, ATG16L2, TOR4A, NFKBID, GRK6, RHBDF2, IRF1, TRIM14, AP5Z1, PIEZO1, PARP10, ELF4, JUNB, TRIM38, NFKB2, EHBP1L1, MAP2K3, SLC12A9, LRCH4, FHOD1, LTB4R, ARPC1B, RNF166, ARHGAP45, RAC2,
UNC13D, DNM2, ADCY7, RGS19, TCIRG1, ELL, GSDMD, IL15RA, ZC3H12A, SLC8B1, RELB, VASP, NLRC5, RNPEPL1, S1PR4, MOB3A, IL4R, ADPGK, IL17RA, ICAM3, UNC93B1, AP5B1, ANKRD13D, ZNF276, GMIP,
RUNX1, MLKL, SLC4A1, FLT3LG, RHOG, ADGRE5, TGFB1, EML3, IFI30, TEPSIN, PRICKLE3, TAPBP, PLP2, EFHD2, ADAM8, APOBR, CCDC88B, PRKD2, ARAP1, FXYD5, SIRT7, PRMT2IP, SBNO2, TRIM25, IKBKE,
TTC7A, TRADD, CSK, MAP3K11, NMI, PARP12, SP140L, ARRDC2, TLR6, ARHGAP27, KCNN4, CASP8, SIPA1, CCND3, IL27RA, SHKBP1, RELT, FERMT3, AC093162, STK10, CYBC1, FRMD8, STAT6, NBEAL2, FMNL1,
PSD4, CARD9, TYK2

Set: Dehydrated hereditary stomatocytosis ORPHA:3202
